regulation of chromosome organization
Drosophila melanogaster, Gene Ontology annotations

Any process that modulates the frequency, rate or extent of a process involved in the formation, arrangement of constituent parts, or disassembly of a chromosome.

Identifier: GO:0033044
Synonyms: regulation of chromosome organisation
Parent terms: is a regulation of organelle organization
Regulates: regulates chromosome organization
Child terms with annotated genes: regulation of sister chromatid cohesion (1); regulation of telomere maintenance (5); regulation of sister chromatid segregation (36); regulation of chromosome condensation (8); regulation of synaptonemal complex assembly (4); negative regulation of chromosome organization (12); positive regulation of chromosome organization (26)
Aspect: biological process
Evidence codes: IBA biological aspect of ancestor; IMP mutant phenotype

Genes annotated directly (3):
- Uch-L5 (Ubiquitin carboxy-terminal hydrolase L5): involved in, IBA
- Uch-L5R (Uch-L5-related): involved in, IBA
- wash (washout): involved in, IMP PMID:25754639

Further genes annotated to more specific terms (64):
sgg, Zwilch, rod, mr, mad2, glu, Cdc16, Cdc27, Cap-D3, Mgtor, SkpA, APC7, Chro, ZAP3, Su(var)3-7, Mos, Zw10, BubR1, Cap-D2, mle, sub, Tnks, mute, Mad1, slmb,
Ercc1, bur, Bub3, Slik, Invadolysin, cana, vih, Bub1, Lis-1, Fbxo42, Spindly, Cap-G, Dhc64C, Haspin, cv-c, pgc, tws, ncd, hop, lmgA, Stat92E, shtd, APC4, barr, ida,
Mps1, Ulp1, Bap60, CG15237, SMC2, tefu, CG3793, Moe, Usp7, Cdc23, Cap-H2, wge, Rtel1, Cul1
